Viral Meningitis
Homo sapiens, Harmonizome dataset DisGeNET Gene-Disease Associations

Link: https://www.disgenet.org/browser/0/1/0/C0025297
Set type: disease
Association: gene-disease associations curated from genetic association studies
Measurement: genetic association by data aggregation from genome-wide association and other genetic association studies

Genes (14):
- TGFB1 (transforming growth factor beta 1)
- CXCL8 (C-X-C motif chemokine ligand 8)
- LAMC2 (laminin subunit gamma 2)
- MMP9 (matrix metallopeptidase 9)
- CRP (C-reactive protein)
- MMP2 (matrix metallopeptidase 2)
- CD19 (CD19 molecule)
- CXCL13 (C-X-C motif chemokine ligand 13)
- TIMP1 (TIMP metallopeptidase inhibitor 1)
- TIMP2 (TIMP metallopeptidase inhibitor 2)
- IL6 (interleukin 6)
- ENO2 (enolase 2)
- CSF2 (colony stimulating factor 2)
- ICAM1 (intercellular adhesion molecule 1)
